# Brain

Organism: Rattus norvegicus
Source: miEAA, miRWalk Organs mature

microRNAs (80):
rno-let-7a-5p rno-let-7b-3p rno-let-7b-5p rno-let-7c-5p rno-let-7d-3p rno-let-7d-5p rno-let-7e-3p rno-let-7e-5p rno-let-7f-5p rno-let-7i-3p rno-let-7i-5p rno-miR-100-5p rno-miR-101a-3p rno-miR-101b-3p rno-miR-124-3p rno-miR-125a-5p rno-miR-129-5p rno-miR-130a-3p rno-miR-132-3p rno-miR-134-5p rno-miR-135b-5p rno-miR-138-5p rno-miR-139-5p rno-miR-145-5p rno-miR-150-5p
rno-miR-181a-5p rno-miR-181b-5p rno-miR-183-5p rno-miR-185-5p rno-miR-18a-5p rno-miR-204-5p rno-miR-21-5p rno-miR-214-3p rno-miR-215 rno-miR-218a-5p rno-miR-223-3p rno-miR-23a-3p rno-miR-23b-3p rno-miR-24-3p rno-miR-25-3p rno-miR-26b-5p rno-miR-27a-3p rno-miR-290 rno-miR-292-5p rno-miR-293-5p rno-miR-298-5p rno-miR-29a-3p rno-miR-29b-3p rno-miR-29c-3p rno-miR-301a-3p
rno-miR-30a-3p rno-miR-30a-5p rno-miR-30b-5p rno-miR-30c-5p rno-miR-30e-5p rno-miR-320-3p rno-miR-322-5p rno-miR-324-5p rno-miR-327 rno-miR-328a-3p rno-miR-331-3p rno-miR-338-3p rno-miR-342-3p rno-miR-342-5p rno-miR-34a-5p rno-miR-374-5p rno-miR-382-5p rno-miR-383-5p rno-miR-409a-3p rno-miR-485-5p rno-miR-494-3p rno-miR-497-5p rno-miR-543-5p rno-miR-664-3p rno-miR-7a-5p
rno-miR-92a-3p rno-miR-98-5p rno-miR-99a-5p rno-miR-99b-5p rno-miR-9a-5p
